# MLF1

Organism: Homo sapiens
Source: miEAA, NPInter mature

microRNAs (2):
hsa-miR-422a hsa-miR-378a-5p
